Gene list: INO80 chromatin remodeling complex
Species: Homo sapiens
Database: Harmonizome dataset CORUM Protein Complexes
Description: A multisubunit protein complex that contains the Ino80p ATPase; exhibits chromatin remodeling activity and 3' to 5' DNA helicase activity. (Gene Ontology, GO_0031011)
Link: http://mips.helmholtz-muenchen.de/genre/proj/corum/complexdetails.html?id=302
Set type: protein complex
Association: protein-protein complex associations from curated complexes
Measurement: association by literature curation

Genes (13):
- ACTL6A (actin like 6A)
- ACTR5 (actin related protein 5)
- ACTR8 (actin related protein 8)
- INO80 (INO80 complex ATPase subunit)
- INO80B (INO80 complex subunit B)
- INO80C (INO80 complex subunit C)
- INO80D (INO80 complex subunit D)
- INO80E (INO80 complex subunit E)
- MCRS1 (microspherule protein 1)
- NFRKB (nuclear factor related to kappaB binding protein)
- RUVBL1 (RuvB like AAA ATPase 1)
- RUVBL2 (RuvB like AAA ATPase 2)
- TCF3 (transcription factor 3)
